Organism: Homo sapiens
Source: Enrichr library Rummagene transcription factors
Set type: gene sets mined from supplementary tables of open-access papers
Resource: https://rummagene.com/

Genes (12):
- APC (APC regulator of Wnt signaling pathway)
- BRAF (B-Raf proto-oncogene, serine/threonine kinase)
- CTNNB1 (catenin beta 1)
- DDR2 (discoidin domain receptor tyrosine kinase 2)
- FBXW7 (F-box and WD repeat domain containing 7)
- FGFR1 (fibroblast growth factor receptor 1)
- IDH2 (isocitrate dehydrogenase (NADP(+)) 2)
- KRAS (KRas proto-oncogene, GTPase)
- MET (MET proto-oncogene, receptor tyrosine kinase)
- PIK3CA (phosphatidylinositol-4,5-bisphosphate 3-kinase catalytic subunit alpha)
- STK11 (serine/threonine kinase 11)
- TP53 (tumor protein p53)

Set: PMC10273900-pat-0090-0166-s01.pdf-5-TP53 TP53
Study: PMC10273900
